Organism: Homo sapiens
Source: Probes & Drugs

Targets (4):
- ALDH1A1 (aldehyde dehydrogenase 1 family member A1): biochemical pActivity 4.4
- KDM4E (lysine demethylase 4E): biochemical pActivity 4.6
- LMNA (lamin A/C): biochemical pActivity 6.8
- MAPT (microtubule associated protein tau): biochemical pActivity 5.15

Compound: CEFACLOR
